Organism: Rattus norvegicus
Source: Gene Ontology annotations
Aspect: biological process
Evidence codes: ISO sequence orthology

Genes annotated directly (1):
- Naglu (N-acetyl-alpha-glucosaminidase): acts upstream of or within, ISO

Further genes annotated to more specific terms (13):
- Lct (lactase)
- Oxt (oxytocin/neurophysin I prepropeptide)
- Adipoq (adiponectin, C1Q and collagen domain containing)
- Ercc1 (ERCC excision repair 1, endonuclease non-catalytic subunit)
- Pnpla3 (patatin like domain 3, 1-acylglycerol-3-phosphate O-acyltransferase)
- Acsl5 (acyl-CoA synthetase long-chain family member 5)
- Gfpt1 (glutamine fructose-6-phosphate transaminase 1)
- Si (sucrase-isomaltase)
- Slc6a1 (solute carrier family 6 member 1)
- Gria1 (glutamate ionotropic receptor AMPA type subunit 1)
- Calcrl (calcitonin receptor like receptor)
- Khk (ketohexokinase)
- Fads1 (fatty acid desaturase 1)

GO term: response to disaccharide
Any process that results in a change in state or activity of a cell or an organism (in terms of movement, secretion, enzyme production, gene expression, etc.) as a result of a disaccharide stimulus.
Identifier: GO:0034285
Synonyms: response to disaccharide stimulus
Parent terms: is a response to carbohydrate
Child terms with annotated genes: response to sucrose (13); cellular response to disaccharide stimulus (1)
